# regulation of DNA-templated DNA replication initiation

Organism: Sus scrofa
Source: Gene Ontology annotations
Aspect: biological process
Evidence codes: IBA biological aspect of ancestor; IEA electronic annotation

Any process that modulates the frequency, rate or extent of initiation of DNA-dependent DNA replication; the process in which DNA becomes competent to replicate. In eukaryotes, replication competence is established in early G1 and lost during the ensuing S phase.

Genes annotated directly (6):
- TICRR (TOPBP1 interacting checkpoint and replication regulator): involved in, IBA; IEA
- GMNC (geminin coiled-coil domain containing): involved in, IBA
- MCIDAS (multiciliate differentiation and DNA synthesis associated cell cycle protein): involved in, IBA; IEA
- CDT1 (chromatin licensing and DNA replication factor 1): involved in, IEA; IBA
- GMNN (geminin DNA replication inhibitor): involved in, IBA; IEA
- WRNIP1 (WRN helicase interacting protein 1): involved in, IEA

Identifier: GO:0030174
Synonyms: DNA replication licencing; DNA replication licensing; regulation of DNA-dependent DNA replication initiation
Parent terms: is a regulation of DNA-templated DNA replication
Regulates: regulates DNA replication initiation
Child terms with annotated genes: negative regulation of DNA-templated DNA replication initiation (1); regulation of mitotic DNA replication initiation (1)
